# nuclear envelope

Organism: Candida albicans SC5314
Source: Gene Ontology annotations
Aspect: cellular component
Evidence codes: IBA biological aspect of ancestor; IDA direct assay; IEA electronic annotation

The double lipid bilayer that encloses the nucleus, separating its contents from the cytoplasm. It consists of an inner and outer nuclear membrane, with an intermembrane space (20-40 nm wide, also called the perinuclear space) between them. The envelope is supported by the nuclear lamina and contains nuclear pore complexes, which regulate molecular transport.

Genes annotated directly (1):
- NUP49 (FG-nucleoporin): located in, IDA PMID:16215177

Genes annotated directly: located in, IEA (6):
PMR1 CAALFM_C109840CA CWH43 CAALFM_CR08330WA CAALFM_C500150CA CAALFM_C208160CA

Genes annotated directly: is active in, IBA (15):
CAALFM_C306520CA, CAALFM_C700340CA, PCT1, SNF7, CAALFM_CR03930CA, CAALFM_C405160CA, KAP120, CAALFM_C107690CA, NMD5, CAALFM_C402400CA, OSH2, CAALFM_CR09140CA, CAALFM_C112660WA, CAALFM_C202720WA, CTA1

Further genes annotated to more specific terms (40):
NUP82, NTF2, POM152, TLO9, MTR2, NSP1, CAALFM_C403850WA, GLE1, CAALFM_C105660CA, MLP1, CTA2, CAALFM_C205220CA, CAALFM_C504960WA, CAALFM_C600560WA, GLE2, CAALFM_C405180CA, NUP188, CAALFM_C204730WA, CAALFM_C201220WA, CTA26, CAALFM_C205530CA, CAALFM_C602930WA, CAALFM_CR00230WA, SLA1, NUP60,
SEC13, NUP84, KAR2, NUP159, YRB1, SEH1, CTA24, TLO1, CAALFM_C503550WA, CAALFM_C306440WA, CAALFM_CR02610CA, MEX67, NUP85, CAALFM_C104200CA, CAALFM_C401660WA

Identifier: GO:0005635
Parent terms: is a organelle envelope; part of nucleus; part of endomembrane system
Child terms with annotated genes: nuclear pore (38); nuclear membrane (9); microtubule organizing center attachment site (1); nuclear membrane protein complex (1)
